# cyclic-di-GMP binding

Organism: Gallus gallus
Source: Gene Ontology annotations
Aspect: molecular function
Evidence codes: IBA biological aspect of ancestor; IEA electronic annotation; ISS sequence or structural similarity

Binding to cyclic-di-GMP, cyclic dimeric guanosine monophosphate.

Genes annotated directly (1):
- TMEM173 (transmembrane protein 173): enables, IBA; IEA; ISS

Identifier: GO:0035438
Synonyms: 3',5'-cyclic di-GMP binding; c-di-GMP binding; cyclic dinucleotide di-GMP binding
Parent terms: is a cyclic nucleotide binding; is a guanyl ribonucleotide binding; is a anion binding
